# increased lactotroph cell number

Organism: Mus musculus
Source: Mouse Genome Informatics, Mammalian Phenotype annotations of single-gene genotypes

greater number of the acidophilic cells of the anterior pituitary that produce prolactin

Genes whose perturbation gives this phenotype (1):
- Drd2 (dopamine receptor D2): Drd2<tm1Ebo>/Drd2<tm1Ebo> PMID:9247268; Drd2<tm1Low>/Drd2<tm1Low> PMID:9247267

Identifier: MP:0008331
Synonyms: increased epsilon-acidophil number; increased lactotrope number; increased lactotropic cell number; increased mammotrope number; increased mammotroph number; increased mammotrophic cell number
Parent terms: is a abnormal lactotroph morphology
